microRNA set: Dihydrotestosterone(DHT)
Species: Homo sapiens
Database: miEAA, SM2miR mature

microRNAs (17):
hsa-miR-630, hsa-miR-21-5p, hsa-miR-193a-3p, hsa-miR-150-3p, hsa-miR-375-3p, hsa-miR-940, hsa-miR-141-3p, hsa-miR-29a-3p, hsa-miR-1225-5p, hsa-miR-221-3p, hsa-miR-498-5p, hsa-miR-22-3p, hsa-miR-638, hsa-miR-494-3p, hsa-miR-29b-3p, hsa-miR-32-5p, hsa-miR-194-5p
